PIP(18:2(9Z,12Z)/20:3(8Z,11Z,14Z))
Homo sapiens, Harmonizome dataset HMDB Metabolites of Enzymes

Link: http://www.hmdb.ca/metabolites/HMDB09992
Set type: metabolite
Association: protein-metabolite associations by manual literature curation
Measurement: association by literature curation

Genes (80):
PIGS, ATP8A2, PLSCR5, PIGW, PLCH1, ATP11B, PLCXD3, PIGG, PIGX, ATP8B3, PLSCR4, ASAP1, PLCE1, ATP9A, PIP4P1, PTDSS2, PITPNM1, PITPNA, ATP11A, PIGY, PLSCR3, PIP4P2, PIGC, ATP10D, PLCB3,
PTEN, ATP10A, PITPNM3, ATP8A1, CAVIN2, PIGL, ATP8B4, PLCH2, PLCD1, PLCG2, PLTP, PIGN, PITPNM2, PIGA, PITPNC1, PITPNB, PLSCR1, ATP8B1, PIGT, PREX1, PLCD4, PLA1A, ATP10B, PLCB4, TPTE2,
PLCXD2, PIGU, PIGQ, PLSCR2, PIK3CA, PLCD3, PIK3CB, ATP11C, PLCG1, PLCZ1, PLCXD1, PIK3CD, PIGF, PIGO, PIGB, PLCB1, ACAP1, ATP8B2, PIGH, PISD, PIK3CG, INPPL1, PIGV, PIK3C3, INPP5D,
PIGM, PLCB2, PTDSS1, PIGZ, PLEKHA8
